microRNA set: Highly expressed in Renal epithelial cell
Species: Rattus norvegicus
Database: miEAA, Cellular miRNAome Highly expressed mature

microRNAs (11):
- rno-miR-10b-5p
- rno-let-7f-5p
- rno-miR-21-5p
- rno-miR-191a-5p
- rno-miR-100-5p
- rno-miR-30a-5p
- rno-let-7c-5p
- rno-miR-92a-3p
- rno-miR-10a-5p
- rno-miR-99b-5p
- rno-miR-22-3p
